# biotin deficiency

Organism: Homo sapiens
Source: Rat Genome Database disease ontology annotations
Evidence codes: IAGP association of genotype and phenotype

A nutritional deficiency disease that is characterized by thinning of the hair (often with loss of hair color), and red scaly rash around the eyes, nose, and mouth.

Genes annotated directly (1):
- BTD (biotinidase): IAGP from ClinVar PMID:10801060; IAGP from ClinVar PMID:11313766; IAGP from ClinVar PMID:11668630; 6 more

Identifier: DOID:0050810
Synonyms: B7 deficiency
Parent terms: is a nutritional deficiency disease; is a biotinidase deficiency
